male meiosis sister chromatid cohesion
Drosophila melanogaster, Gene Ontology annotations

The joining of the sister chromatids of a replicated chromosome along the entire length of the chromosome that occurs during meiosis in a male.

Identifier: GO:0007065
Parent terms: is a meiotic sister chromatid cohesion
Aspect: biological process
Evidence codes: IDA direct assay; IEP expression pattern; IMP mutant phenotype

Genes annotated directly (5):
- ord (orientation disruptor): involved in, IDA PMID:12429833
- aust (australin): involved in, IMP PMID:18268101
- Incenp (Inner centromere protein): involved in, IMP PMID:16824953
- mei-S332 (meiotic from via Salaria 332): involved in, IEP PMID:7585942
- BubR1 (Bub1-related kinase): involved in, IMP PMID:17702574
